phagolysosome assembly involved in apoptotic cell clearance (GO:0090387)
Caenorhabditis elegans, WormEnrichr library Coexpression Predicted GO Biological Process 2018

Set type: genes predicted for the term from their co-expression with genes already linked to it

Genes (200):
drap-1, pal-1, nse-1, ran-5, vhl-1, cks-1, wee-1.3, nyn-2, mdt-10, plin-1, zipt-7.1, mop-25.2, tiar-1, rpn-3, ark-1, lin-45, rnp-1, fem-2, lat-1, rpt-1, F18H3.4, bath-43, ubc-13, csnk-1, hrdl-1,
rab-8, apx-1, gtf-2H3, csk-1, pas-1, C04B4.2, hsf-1, ced-4, num-1, oma-2, vacl-14, rpn-7, Y54G11A.9, mlc-5, spn-4, paqr-1, rab-6.2, vps-37, idi-1, ctns-1, saps-1, emc-6, nish-1, ima-2, par-5,
prx-14, atg-3, meg-1, acl-14, rnf-121, wip-1, slfl-5, pgm-3, bath-44, wdr-20, sqv-5, sqv-7, pos-1, daf-18, snap-29, mex-6, rml-1, unc-84, ooc-3, hxk-1, mvk-1, apb-1, atg-13, isp-1, ehs-1,
unc-57, eipr-1, snap-1, plst-1, Y57G11C.33, chin-1, ulp-4, pig-1, atg-18, trpp-1, srdf-3, sar-1, sqv-3, T05H10.1, lin-23, pfn-1, gsp-1, cutc-1, rnf-5, dnj-9, tdc-1, pqn-51, rab-6.1, arx-2, arx-6,
daz-1, arl-8, cdc-14, nos-2, emb-30, nhr-49, cni-1, mif-3, fath-1, rab-5, zer-1, lgg-2, atg-5, ran-4, let-607, pzf-1, brc-2, unc-61, pptr-2, let-70, lig-4, icd-1, sel-5, ced-2, atf-7,
rab-11.1, rsks-1, pkc-1, ran-3, daf-1, jmjd-2, ikke-1, nstp-1, pyk-1, cyld-1, fsn-1, puf-5, ltah-1.1, vps-35, nfx-1, cdc-42, unc-101, C36A4.4, arx-3, mbk-2, ccz-1, pie-1, mtm-6, ztf-8, dvc-1,
puf-6, zfp-1, sgt-1, let-60, tram-1, pas-6, cit-1.1, nfyb-1, dyn-1, sel-11, clic-1, spk-1, vps-29, cyb-2.1, sam-4, Y82E9BR.14, snb-1, mig-2, air-1, ubc-20, cap-1, cdc-48.1, rnp-8, aka-1, cap-2,
C33A11.2, sao-1, hbs-1, mex-5, abi-1, nprl-3, cki-2, mpk-1, spe-39, pup-2, fcho-1, rsp-4, tbc-20, ekl-4, ippk-1, F25G6.8, snpn-1, sek-1, zyg-11, csb-1, ric-7, pigu-1, sup-17, his-74, zipt-11
